Organism: Homo sapiens
Source: Enrichr library ProteomicsDB 2020
Set type: proteins with high abundance in a cell line or tissue by mass spectrometry
Resource: https://www.proteomicsdb.org/

Genes (227):
ISOC1, PUS1, HADHB, ZFPL1, DCXR, PHLDA3, CASKIN2, ITFG1, ELMO3, GFRA1, TPD52L1, POLR1C, RPL22L1, RHOC, IRF6, PKP1, UMPS, AKT2, IKBIP, EPB41L5, ZBTB7B, FBP2, TSNAX, SYTL2, AMZ2,
ANAPC16, CSPP1, MYO1C, ADI1, CSNK1G3, TRIM47, WWOX, EXOSC4, BCOR, ADH6, CCT7, DNAJA4, DNLZ, AP4S1, MRPL28, SULF2, TNRC6C, CD109, ITGB8, SIRT6, CAV2, FBXO11, SIRT3, ANXA9, KDM6A,
MPP7, SPA17, BRPF1, NPM3, PSMB1, TGFBR1, LARP6, TRPS1, FTH1, EHD2, OSBPL5, SNX14, CHD6, NFIA, TTC21B, SLC25A36, RNH1, MANSC1, LPIN1, RPS9, RGL2, SIK2, PSMA3, ADAT1, CDK17,
C18ORF21, COL17A1, ABLIM3, WDR47, TBX3, LATS1, ARHGAP39, PSMB6, PRSS23, PHF12, CYC1, CENPU, CTSV, CDH13, MRPL12, KRT16, PRMT3, BOLA1, TPBG, NDUFAF5, CBFA2T2, GET3, LYST, DLG5, NDUFB9,
IGFBP5, AHDC1, DDT, PAK4, GFUS, SACK1H, GLUL, PIGQ, RPL14, FER1L4, EIF2S3, PACSIN1, KRT5, MOCS3, PSMB3, UQCR11, NEBL, AP4M1, TRERF1, PDLIM4, MRPL33, ADAM17, TEX2, AHNAK2, AACS,
GTF2IRD1, USP40, SFXN3, EPN3, IMPDH1, LDB1, CASZ1, GTF2H3, PPP2R1A, PHF21A, PDXK, DDR1, TNK1, HPRT1, NSUN2, HSPB1, JUP, RPL11, CD59, XPOT, BNIP1, DSC3, BARD1, PCBD2, PYCARD,
RIN1, COMMD5, FAAP100, HAUS8, SDHAF2, S100A2, MAOA, ZNF516, SURF2, TBC1D22B, GDPD3, C2orf72, RDX, ANPEP, SLC7A2, NRAS, MRPS7, TRIM29, TMED3, PSMD5, NINJ1, POP4, ISOC2, TPCN1, PTPN14,
DECR2, MOB1A, FHIP2B, GGCT, SREBF2, BCAR3, KARS1, PSMA2, SEC14L2, ARL6IP1, PLEC, NDRG1, SNRPD3, ABAT, HEATR6, SCNM1, NFIC, CTNNA2, COPZ1, NDEL1, DSP, HTRA1, MRPL32, FDPS, CAMLG,
SPINT2, PLXNA2, REST, SENP6, POLI, TRAP1, FCER1G, NAV2, DERA, KRT14, DYNC2I2, STUB1, EVI5, KIF23, APRT, PRKAG2, PYGL, IPO4, CAV1, OSTC, NOL3, RIC1, TNRC18, KRT6A, CRADD,
RPS10, GPC1

Gene set: Breast HMT-3522 BTO:0003884 HMT-3522-S1 R3-1
